Curated Gene Ontology annotations of one organism
Evidence codes: EXP inferred from experiment; IDA direct assay; IPI physical interaction; ISS sequence or structural similarity

host cell cytoplasm (cellular component, GO:0030430)
- gag (Gag polyprotein): located in, IDA PMID:18647839

DNA polymerase activity (molecular function, GO:0034061)
- gag-pro-pol (Gag-Pro-Pol polyprotein): enables, EXP PMID:22171253

dUTP diphosphatase activity (molecular function, GO:0004170)
- gag-pro-pol: enables, ISS
- gag-pro (Gag-Pro polyprotein): enables, EXP PMID:17169987

metal ion binding (molecular function, GO:0046872)
- gag: enables, EXP (has input ChEBI:29105) PMID:9827993

protein binding (molecular function, GO:0005515)
- gag: enables, IPI with UniProtKB:P63172 PMID:18647839

Organism: Mason-Pfizer monkey virus
